Kinase: BLK (BLK proto-oncogene, Src family tyrosine kinase)
Species: Homo sapiens
Database: KEA3, ARCHS4.coexp library
Content: genes co-expressed with the kinase across public RNA-seq samples

Co-expressed genes (300):
ABCA7, ACAP1, AHSA2P, AKAP17A, AKNA, ALOX5, ANGPTL6, ANKRD13A, ANKRD33B, ANO9, ANXA6, ARAP1, ARHGAP17, ARHGAP25, ARHGAP30, ARHGAP4, ARHGAP45, ARHGAP9, ARHGEF1, ARHGEF18, ATP2A3, BANK1, BAZ2A, BCL2, BLNK,
BMF, BTK, BTLA, CARD11, CARMIL2, CBFA2T3, CBX7, CCDC69, CCDC88B, CCDC88C, CD180, CD19, CD22, CD37, CD40, CD48, CD53, CD70, CD72, CD74, CD79A, CD79B, CD80, CIITA, CLASRP,
CLEC17A, CLECL1, CMTR1, CORO1A, CPNE5, CR2, CSK, CSNK1G2, CXCR4, CXCR5, CYB561A3, CYBA, CYTH1, DBNL, DCAF15, DENND1C, DENND4B, DGKD, DOCK2, DOCK8, DOK3, DTX1, DUSP22, EBI3, EHBP1L1,
EML3, ENTPD1, ETS1, EVI2B, EVL, FAM193B, FAM53B, FAM78A, FBRS, FCER2, FCGR2B, FCHO1, FCMR, FCRL1, FCRL2, FCRL3, FCRL5, FCRLA, FGD2, FGD3, FGR, FMNL1, FNBP1, GCSAM, GGA2,
GGA3, GMIP, GPR15, GPR55, GPSM3, GRAP, GRAPL, GRB2, GRK2, GRK6, HCLS1, HIC1, HLA-A, HLA-B, HLA-DMA, HLA-DMB, HLA-DOA, HLA-DOB, HLA-DPA1, HLA-DPB1, HLA-DQA1, HLA-DQB1, HLA-DRA, HLA-DRB1, HLA-E,
HSH2D, HVCN1, ICAM3, ICOSLG, IFNLR1, IGHM, IGLJ1, IKZF1, IKZF2, IKZF3, IL16, IL21R, IL4R, INPP5D, IRAG2, IRF3, IRF4, IRF5, IRF8, JADE2, KCNN4, KDM4B, KIAA0040, KLF13, KLF2,
KLHL14, KMT2B, LAPTM5, LCN10, LCP1, LENG8, LGALS9, LILRB1, LIMD2, LRCH4, LSP1, LY75, LYN, MAP3K1, MAP3K14, MAP4K1, MAP4K2, MARF1, MBD2, MEF2B, MICAL1, MKNK2, MLLT6, MOB3A, MS4A1,
MYO1G, MYO9B, NADK, NAPSB, NBEAL2, NCF1, NCF1B, NCF1C, NFKB2, NIBAN3, NLRC5, NOP53, NUP210, P2RX5, P2RY10, P2RY8, PACS1, PARP10, PARP15, PARVG, PAX5, PBX2, PGGHG, PIK3AP1, PIK3CD,
PIK3R6, PITPNM1, PITPNM2, PLEKHA2, PNOC, POU2AF1, POU2F2, PPP1R16B, PPP1R18, PPP1R9B, PPP6R1, PRAMENP, PRDM2, PRKCB, PRKD2, PSD4, PTK2B, PTPN6, PTPRCAP, QSOX2, RAC2, RALGPS2, RAPGEF1, RASAL3, RASGRP2,
RBM38, RCSD1, RFTN1, RFX5, RGS14, RIN3, RIPOR2, RUBCNL, SASH3, SEL1L3, SEMA7A, SEPTIN6, SEPTIN9, SF1, SH2B2, SH3BP1, SHKBP1, SIPA1, SLAMF6, SMAP2, SNRNP70, SP140, SPIB, SSH2, ST6GAL1,
STAP1, STAT6, STK10, SUN2, SWAP70, SYK, SYVN1, TAP2, TBC1D10C, TBC1D27P, TCF3, TCIRG1, TCL1A, TEP1, TEPSIN, TFEB, TLE5, TLR10, TLR6, TLR7, TLR9, TMC6, TMC8, TMEM131L, TMEM259,
TNFRSF13B, TNFRSF13C, TNFRSF14, TNFRSF8, TNIP1, TRABD, TRAF3, TRANK1, TREML2, TTC7A, TXNIP, TYK2, UBA7, UBALD2, UBTF, USF2, VPREB3, WAS, WDFY4, WDTC1, WIPF1, ZBTB32, ZMIZ2, ZNF316, ZNF318
